Organism: Homo sapiens
Source: Enrichr library Rummagene transcription factors
Set type: gene sets mined from supplementary tables of open-access papers
Resource: https://rummagene.com/

Genes (15):
- AKT1 (AKT serine/threonine kinase 1)
- ARID1A (AT-rich interaction domain 1A)
- ARID1B (AT-rich interaction domain 1B)
- ATRX (ATRX chromatin remodeler)
- BRCA1 (BRCA1 DNA repair associated)
- BRCA2 (BRCA2 DNA repair associated)
- CREBBP (CREB binding lysine acetyltransferase)
- ERBB2 (erb-b2 receptor tyrosine kinase 2)
- ERBB3 (erb-b2 receptor tyrosine kinase 3)
- KEAP1 (kelch like ECH associated protein 1)
- MED12 (mediator complex subunit 12)
- NOS2 (nitric oxide synthase 2)
- POLD1 (DNA polymerase delta 1, catalytic subunit)
- SOX2 (SRY-box transcription factor 2)
- TP53 (tumor protein p53)

Set: PMC9582489-crt-2021-963.pdf-3-CTCF CTCF
Study: PMC9582489
